heat sensitivity: increased (part 10 of 10)
Saccharomyces cerevisiae S288C, Saccharomyces Genome Database phenotype annotations

Sensitivity to temperatures that are higher than optimal growth temperature.

Child terms with annotated genes: heat sensitivity: increased (hydrogen peroxide) (1); heat sensitivity: increased (2-deoxy-D-glucose) (1); heat sensitivity: increased (ricinoleic acid) (1); heat sensitivity: increased (glycerol) (1); heat sensitivity: increased ((1->6)-beta-D-glucan) (1); heat sensitivity: increased (glucitol) (1); heat sensitivity: increased (radicicol) (1)

Genes whose perturbation gives this phenotype, continued:
- AIM24: null, classical genetics, glycerol (SG) | elevated temperature (37°C) PMID:24928273
- RSA4 (Rsa4p): conditional, large-scale survey, elevated temperature (37°C), very slow growth PMID:18439903
- SPC72: null, classical genetics, elevated temperature (37°C), growth rate decreased dramatically PMID:9718373; null, homozygous diploid, systematic mutation set, elevated temperature (37°C) PMID:18780730; null, systematic mutation set, elevated temperature (37°C) PMID:19638689
- RPS25A: null, homozygous diploid, systematic mutation set, elevated temperature (37°C) PMID:18780730
- NCS2: null, classical genetics, elevated temperature (38°C) PMID:17018299; null, homozygous diploid, systematic mutation set, elevated temperature (37°C) PMID:18780730
- ARP7: null, heterozygous diploid, systematic mutation set, elevated temperature (37°C) PMID:18780730
- TSC3: conditional, classical genetics, elevated temperature (37°C), suppressed by addition of phytosphingosine, 3-ketosphinganine, or dihydrosphingosine PMID:10713067; null, classical genetics, elevated temperature (37°C), unable to grow at elevated temperature PMID:10713067; null, classical genetics, elevated temperature (37°C) PMID:16510898; 1 more
- BIR1: reduction of function, classical genetics, elevated temperature (37°C) PMID:17652458; conditional, classical genetics, elevated temperature (37°C), mislocalizes throughout the nucleus at restrictive temperature PMID:19056681
- NST1: null, classical genetics, elevated temperature (37°C), decreased growth at elevated temperatures; TRP1 KO marker alters this phenotype PMID:27190239
- GIM4: null, homozygous diploid, systematic mutation set, elevated temperature (37°C) PMID:18780730
- EDC1 (Edc1p): null, classical genetics, elevated temperature (41°C) PMID:19682251
- EMP47: null, classical genetics, YPD | restrictive temperature (37°C) PMID:26650540
- UTP5: conditional, large-scale survey, elevated temperature (34°C), no growth PMID:18439903
- YDL032W: null, systematic mutation set, elevated temperature (37°C) PMID:19638689
- POL1: conditional, classical genetics, elevated temperature (37°C), rapid arrest of growth and DNA synthesis; dumbbell-shaped cells PMID:2199334; conditional, classical genetics, restrictive temperature (37°C) PMID:2199334; conditional, classical genetics, elevated temperature (36°C) PMID:17248617
- TIF2: null, systematic mutation set, elevated temperature (39°C), weak heat-sensitivity; formation of smaller colonies than WT PMID:20398213
- TOP2 (DNA topoisomerase 2): conditional, classical genetics, elevated temperature (35°C), dramatic lethality at restrictive temperature, but only if mutant cells are actively traversing cell PMID:2985283; reduction of function, classical genetics PMID:8647385; conditional, classical genetics, elevated temperature (35°C), heat sensitivity is suppressed by sorbitol PMID:16364307
- GTR2: null, classical genetics, elevated temperature (37°C) PMID:16143306; null, homozygous diploid, systematic mutation set, elevated temperature (37°C) PMID:18780730; null, classical genetics, elevated temperature (37°C) PMID:19374031; 1 more
- RAD57: null, homozygous diploid, systematic mutation set, elevated temperature (37°C) PMID:18780730
- RPS0B: null, homozygous diploid, systematic mutation set, elevated temperature (37°C) PMID:18780730
- LAG2 (Lag2p): null, classical genetics, elevated temperature (37°C) PMID:8760941
- YJR056C: null, homozygous diploid, systematic mutation set, elevated temperature (37°C) PMID:18780730
- ERG7: null, classical genetics, elevated temperature (36°C) PMID:200835
- SRB8: null, homozygous diploid, systematic mutation set, elevated temperature (37°C) PMID:18780730
- TOR1: null, classical genetics, elevated temperature (37°C) PMID:16923813; null, homozygous diploid, systematic mutation set, elevated temperature (37°C) PMID:18780730
- CLB5: null, heterozygous diploid, systematic mutation set, elevated temperature (37°C) PMID:18780730
- TRR4: reduction of function, classical genetics PMID:14657028
- QCR7: null, homozygous diploid, systematic mutation set, elevated temperature (37°C) PMID:18780730
- ORC4: conditional, classical genetics, elevated temperature (37°C), growth defect PMID:18211918
- BUD30: null, systematic mutation set, elevated temperature (37°C) PMID:19638689
- ADE6: null, systematic mutation set, elevated temperature (39°C), weak heat-sensitivity; formation of smaller colonies than WT PMID:20398213
- REI1: null, homozygous diploid, systematic mutation set, elevated temperature (37°C) PMID:18780730
- HFI1: null, homozygous diploid, systematic mutation set, elevated temperature (37°C) PMID:18780730
- DIA2: null, homozygous diploid, systematic mutation set, elevated temperature (37°C) PMID:18780730; null, systematic mutation set, elevated temperature (39°C), medium heat-sensitivity PMID:20398213
- SRC1: null, homozygous diploid, systematic mutation set, elevated temperature (37°C) PMID:18780730
- PRP3 (U4/U6-U5 snRNP complex subunit PRP3): conditional, classical genetics, elevated temperature (36°C) PMID:5488085
- CPR7: null, homozygous diploid, systematic mutation set, elevated temperature (37°C) PMID:18780730; null, systematic mutation set, elevated temperature (39°C), weak heat-sensitivity; formation of smaller colonies than WT PMID:20398213
- SIS1: conditional, large-scale survey, elevated temperature (37°C), slow growth PMID:18439903
- PAU17: overexpression, systematic mutation set, elevated temperature (39°C), exacerbates toxicity PMID:27693355
- MRPL15: null, homozygous diploid, systematic mutation set, elevated temperature (37°C) PMID:18780730
- MED8: conditional, classical genetics, elevated temperature (37°C) PMID:16964259
- SIC1: null, homozygous diploid, systematic mutation set, elevated temperature (37°C) PMID:18780730; null, systematic mutation set, elevated temperature (37°C) PMID:19638689; reduction of function, systematic mutation set, elevated temperature (42°C) PMID:34663920; 1 more
- GEM1: null, homozygous diploid, systematic mutation set, elevated temperature (37°C) PMID:18780730
- LTV1: null, homozygous diploid, systematic mutation set, elevated temperature (37°C) PMID:18780730
- ECM9: null, heterozygous diploid, systematic mutation set, elevated temperature (37°C) PMID:18780730
- LIP5: null, homozygous diploid, systematic mutation set, elevated temperature (37°C) PMID:18780730
- HTD2 (hydroxyacyl-thioester dehydratase HTD2): null, homozygous diploid, systematic mutation set, elevated temperature (37°C) PMID:18780730
- PEX30: null, homozygous diploid, systematic mutation set, elevated temperature (37°C) PMID:18780730; overexpression, systematic mutation set, elevated temperature (39°C), exacerbates toxicity PMID:27693355
- RTN2: null, systematic mutation set, elevated temperature (37°C) PMID:19638689
- RPN6: conditional, large-scale survey, elevated temperature (34°C), no growth PMID:18439903
- CAX4: null, homozygous diploid, systematic mutation set, elevated temperature (37°C) PMID:18780730
- GPI10: conditional, large-scale survey, elevated temperature (34°C), no growth PMID:18439903; conditional, classical genetics, elevated temperature (37°C) PMID:25625920
- SWP1: conditional, large-scale survey, elevated temperature (32°C), no growth PMID:18439903
- RVS161: null, homozygous diploid, systematic mutation set, elevated temperature (37°C) PMID:18780730; null, systematic mutation set, elevated temperature (37°C) PMID:19638689; null, systematic mutation set, elevated temperature (39°C), strong heat-sensitivity; absence of growth PMID:20398213
- ZDS1: overexpression, classical genetics, elevated temperature (38.5°C), heat sensitivity suppressed by the addition of 1M sorbitol, indicating a defect in cell wall integri PMID:12704202; null, classical genetics, minimal medium | elevated temperature (37°C), null mutant is temperature sensitive at low but not high density; rescued by 5 mM CaCl2 PMID:15020461
- BST1 (Bst1p): null, homozygous diploid, systematic mutation set, elevated temperature (37°C) PMID:18780730
- PAU1 (seripauperin PAU1): overexpression, systematic mutation set, elevated temperature (39°C), exacerbates toxicity PMID:27693355
- PIF1: null, homozygous diploid, systematic mutation set, elevated temperature (37°C) PMID:18780730
- PGS1: null, classical genetics, elevated temperature (37°C) PMID:9545322
- VMA3: null, homozygous diploid, systematic mutation set, elevated temperature (37°C) PMID:18780730; null, systematic mutation set, elevated temperature (37°C) PMID:19638689
- MRPL10: null, homozygous diploid, systematic mutation set, elevated temperature (37°C) PMID:18780730
- CSG2: null, systematic mutation set, elevated temperature (39°C), weak heat-sensitivity; formation of smaller colonies than WT PMID:20398213
- LCB5: null, homozygous diploid, systematic mutation set, elevated temperature (37°C) PMID:18780730
- FAD1: conditional, large-scale survey, elevated temperature (37°C), no growth PMID:18439903
- MOG1: null, homozygous diploid, systematic mutation set, elevated temperature (37°C) PMID:18780730; null, classical genetics, elevated temperature (37°C) PMID:30249596
- ERG4: null, homozygous diploid, systematic mutation set, elevated temperature (37°C) PMID:18780730
- ADO1 (adenosine kinase): null, homozygous diploid, systematic mutation set, elevated temperature (37°C) PMID:18780730
- RPB9: null, classical genetics, elevated temperature (38°C) PMID:1918023; null, classical genetics, elevated temperature (38°C) PMID:12395202; null, classical genetics, elevated temperature (38°C) | sorbitol (1 M) PMID:12395202; 3 more
- ECM22: overexpression, systematic mutation set, elevated temperature (39°C), exacerbates toxicity PMID:27693355; reduction of function, systematic mutation set, elevated temperature (37°C) PMID:34663920; reduction of function, systematic mutation set, elevated temperature (42°C) PMID:34663920
- SCJ1: null, homozygous diploid, systematic mutation set, elevated temperature (37°C) PMID:18780730
- VMA7: null, homozygous diploid, systematic mutation set, elevated temperature (37°C) PMID:18780730; null, systematic mutation set, elevated temperature (37°C) PMID:19638689
- DOC1: null, homozygous diploid, systematic mutation set, elevated temperature (37°C) PMID:18780730; null, systematic mutation set, elevated temperature (39°C), strong heat-sensitivity; absence of growth PMID:20398213
- DFG16: null, homozygous diploid, systematic mutation set, elevated temperature (37°C) PMID:18780730
- ILV1: null, homozygous diploid, systematic mutation set, elevated temperature (37°C) PMID:18780730
- CSC1: null, systematic mutation set, elevated temperature (39°C), weak heat-sensitivity; formation of smaller colonies than WT PMID:20398213
- RSC4: conditional, classical genetics, elevated temperature (37°C) PMID:16782880
- RPA12: null, classical genetics, elevated temperature (36°C) PMID:8417319; conditional, classical genetics, elevated temperature (36°C) PMID:1871118; null, classical genetics, elevated temperature (37°C), W303 contains an extragenic supressor that improves growth of rpa12 null relative to S288C PMID:9121426; 2 more
- ELO1: null, systematic mutation set, elevated temperature (39°C), weak heat-sensitivity; formation of smaller colonies than WT PMID:20398213
- SSD1: reduction of function, classical genetics, elevated temperature (41°C) PMID:12589024; null, homozygous diploid, elevated temperature (41°C), clinical isolate strain PMID:12589024; reduction of function, classical genetics, elevated temperature (40°C) PMID:15126388; 2 more
- ITR1: null, classical genetics, elevated temperature (37°C) PMID:20689743
- IKI1 (Elongator subunit IKI1): null, classical genetics, elevated temperature (38°C) PMID:11296232; null, homozygous diploid, systematic mutation set, elevated temperature (37°C) PMID:18780730
- EBP2: conditional, classical genetics, elevated temperature (36°C) PMID:10849420
- PHO86: null, homozygous diploid, systematic mutation set, elevated temperature (37°C) PMID:18780730
- MAP1: null, homozygous diploid, systematic mutation set, elevated temperature (37°C) PMID:18780730
- SWC3: null, homozygous diploid, systematic mutation set, elevated temperature (37°C) PMID:18780730
- PRP18: conditional, classical genetics, elevated temperature (37°C) PMID:2676722; null, homozygous diploid, systematic mutation set, elevated temperature (37°C) PMID:18780730
- SPT15: conditional, classical genetics, elevated temperature (37°C) PMID:1546314; conditional, classical genetics, elevated temperature (38°C) PMID:10330135; reduction of function, classical genetics, elevated temperature (37°C) PMID:1569955; 1 more
- LST7: null, homozygous diploid, systematic mutation set, elevated temperature (37°C) PMID:18780730
- NOC2 (mRNA-binding ribosome synthesis protein NOC2): conditional, large-scale survey, elevated temperature (37°C), no growth PMID:18439903; null, heterozygous diploid, systematic mutation set, elevated temperature (37°C) PMID:18780730
- BAT1: null, classical genetics, elevated temperature (37°C) PMID:8798704
- LPD1: null, homozygous diploid, systematic mutation set, elevated temperature (37°C) PMID:18780730; null, systematic mutation set, elevated temperature (39°C), weak heat-sensitivity; formation of smaller colonies than WT PMID:20398213
- AKR1: null, homozygous diploid, systematic mutation set, elevated temperature (37°C) PMID:18780730; null, systematic mutation set, elevated temperature (37°C) PMID:19638689; null, systematic mutation set, elevated temperature (39°C), strong heat-sensitivity; absence of growth PMID:20398213
- ELO3: null, homozygous diploid, systematic mutation set, elevated temperature (37°C) PMID:18780730; null, systematic mutation set, elevated temperature (37°C) PMID:19638689; null, classical genetics, elevated temperature (36°C) PMID:23325927; 1 more
- PRE2: conditional, classical genetics, elevated temperature (38°C), viability is lost after 8 hr PMID:8134345
- PEX28 (Pex28p): null, systematic mutation set, elevated temperature (39°C), weak heat-sensitivity; formation of smaller colonies than WT PMID:20398213
- PSE1: conditional, classical genetics, elevated temperature (36°C) PMID:9238021
- PEX32: null, homozygous diploid, systematic mutation set, elevated temperature (37°C) PMID:18780730; null, systematic mutation set, elevated temperature (39°C), weak heat-sensitivity; formation of smaller colonies than WT PMID:20398213
- YIL060W: null, homozygous diploid, systematic mutation set, elevated temperature (37°C) PMID:18780730; overexpression, systematic mutation set, elevated temperature (39°C), exacerbates toxicity PMID:27693355
- UAF30: null, homozygous diploid, systematic mutation set, elevated temperature (37°C) PMID:18780730
- GPA1 (guanine nucleotide-binding protein subunit alpha): conditional, classical genetics, elevated temperature (36°C) PMID:3136318
- SIF2: null, homozygous diploid, systematic mutation set, elevated temperature (37°C) PMID:18780730
- ROT1: conditional, large-scale survey, elevated temperature (34°C), no growth PMID:18439903
- SFH1: conditional, classical genetics, restrictive temperature (37°C) PMID:9154831
- RTN1: null, systematic mutation set, elevated temperature (39°C), weak heat-sensitivity; formation of smaller colonies than WT PMID:20398213
- ZUO1: null, homozygous diploid, systematic mutation set, elevated temperature (37°C) PMID:18780730
- NOC3: conditional, large-scale survey, elevated temperature (37°C), no growth PMID:18439903
- RRP42: conditional, large-scale survey, elevated temperature (34°C), no growth PMID:18439903
- TSC13: conditional, classical genetics, elevated temperature (37°C) PMID:11113186; conditional, large-scale survey, elevated temperature (37°C), no growth PMID:18439903
- NMD5: null, classical genetics, elevated temperature (37°C) PMID:17020589
- YMR242W-A: null, homozygous diploid, systematic mutation set, elevated temperature (37°C) PMID:18780730
- RPL8B: null, homozygous diploid, systematic mutation set, elevated temperature (37°C) PMID:18780730
- CIN2 (GTPase-activating protein CIN2): null, homozygous diploid, systematic mutation set, elevated temperature (37°C) PMID:18780730
- SMC6: conditional, classical genetics, elevated temperature (37°C), gradual lose of cell viability PMID:15010319; conditional, classical genetics, elevated temperature (37°C) PMID:15793567
- RAD27: null, classical genetics, elevated temperature (37°C) PMID:7876174; null, homozygous diploid, systematic mutation set, elevated temperature (37°C) PMID:18780730; null, systematic mutation set, elevated temperature (37°C) PMID:19638689; 1 more
- RFC2: conditional, classical genetics, elevated temperature (37°C), cell number increases sevenfold before leveling off, indicating 2-3 residual divisions; loss of viab PMID:9671499
- MTM1: null, homozygous diploid, systematic mutation set, elevated temperature (37°C) PMID:18780730
- EXO84: conditional, classical genetics, elevated temperature (37°C) PMID:11425851
- POL32: null, homozygous diploid, systematic mutation set, elevated temperature (37°C) PMID:18780730
- EFB1: dominant negative, classical genetics, elevated temperature (38°C), overexpression; 2 micron plasmid PMID:19095653; reduction of function, classical genetics, elevated temperature (38°C) PMID:19095653
- PEP12: null, homozygous diploid, systematic mutation set, elevated temperature (37°C) PMID:18780730; null, systematic mutation set, elevated temperature (37°C) PMID:19638689; null, systematic mutation set, elevated temperature (39°C), strong heat-sensitivity; absence of growth PMID:20398213
- SKI2: conditional, classical genetics, restrictive temperature (37°C) PMID:35607352; null, classical genetics, restrictive temperature (37°C) PMID:35607352
- SSZ1: null, homozygous diploid, systematic mutation set, elevated temperature (37°C) PMID:18780730
- RMD1: null, systematic mutation set, elevated temperature (39°C), weak heat-sensitivity; formation of smaller colonies than WT PMID:20398213
- QRI5: null, homozygous diploid, systematic mutation set, elevated temperature (37°C) PMID:18780730; null, systematic mutation set, elevated temperature (37°C) PMID:19638689
- RRP4: conditional, classical genetics, elevated temperature (37°C) PMID:8600032; null, heterozygous diploid, systematic mutation set, elevated temperature (37°C) PMID:18780730; conditional, classical genetics, elevated temperature (37°C), impaired growth, with a decrease in levels of the mutated protein at elevated temperature PMID:34162742; 1 more
- COP1: conditional, classical genetics, elevated temperature (35°C) PMID:22761830
- PHO81: null, homozygous diploid, systematic mutation set, elevated temperature (37°C) PMID:18780730
- UGA2: null, homozygous diploid, systematic mutation set, elevated temperature (37°C) PMID:18780730
- IMG1: null, homozygous diploid, systematic mutation set, elevated temperature (37°C) PMID:18780730
- CDC24: conditional, classical genetics, elevated temperature (36°C) PMID:2407608; conditional, classical genetics, elevated temperature (36°C) PMID:14988726; conditional, classical genetics, elevated temperature (36°C) PMID:17248617; 1 more
- PRP19: conditional, classical genetics, elevated temperature (37°C) PMID:2676722
- TAF5 (chromatin modification protein): conditional, classical genetics, elevated temperature (37°C) PMID:8824595
- SUV3: null, homozygous diploid, systematic mutation set, elevated temperature (37°C) PMID:18780730
- LAS17: null, classical genetics, elevated temperature (34°C) PMID:9024694
- ENV11: null, systematic mutation set, elevated temperature (39°C), weak heat-sensitivity; formation of smaller colonies than WT PMID:20398213
- YFH1: null, classical genetics, elevated temperature (37°C) PMID:9180083
- HUB1: null, homozygous diploid, systematic mutation set, elevated temperature (37°C) PMID:18780730
- MRP2: null, homozygous diploid, systematic mutation set, elevated temperature (37°C) PMID:18780730
- CLA4: null, homozygous diploid, systematic mutation set, elevated temperature (37°C) PMID:18780730
- RPS18B: null, homozygous diploid, systematic mutation set, elevated temperature (37°C) PMID:18780730
- URE2: null, homozygous diploid, systematic mutation set, elevated temperature (37°C) PMID:18780730
- OLI1: conditional, classical genetics, nonfermentable substrate | elevated temperature (36°C) PMID:2951651
- MMS1: null, homozygous diploid, systematic mutation set, elevated temperature (37°C) PMID:18780730; null, systematic mutation set, elevated temperature (39°C), medium heat-sensitivity PMID:20398213
- MAK5 (ATP-dependent RNA helicase): conditional, large-scale survey, elevated temperature (38°C), no growth; slow growth at 34 deg C PMID:18439903
- LIP2: null, homozygous diploid, systematic mutation set, elevated temperature (37°C) PMID:18780730
- RPS1B: null, homozygous diploid, systematic mutation set, elevated temperature (37°C) PMID:18780730
- SUI2: conditional, classical genetics, rich media (YEPD) | elevated temperature (37°C), heat sensitivity, specific to rich media PMID:2179049
- RLP7: conditional, classical genetics, elevated temperature (37°C) PMID:12058014; conditional, large-scale survey, elevated temperature (37°C), no growth PMID:18439903
- POL5 (DNA-directed DNA polymerase): reduction of function, classical genetics, elevated temperature (37°C) PMID:12093911
- NGL1: null, systematic mutation set, elevated temperature (37°C) PMID:19638689
- TRS31 (TRAPP subunit TRS31): conditional, large-scale survey, elevated temperature (34°C), no growth PMID:18439903
- EAP1: null, homozygous diploid, systematic mutation set, elevated temperature (37°C) PMID:18780730; null, systematic mutation set, elevated temperature (39°C), medium heat-sensitivity PMID:20398213
- PSF1: conditional, large-scale survey, elevated temperature (37°C), no growth PMID:18439903
- QRI1: conditional, large-scale survey, elevated temperature (34°C), no growth PMID:18439903
- PEX29: null, homozygous diploid, systematic mutation set, elevated temperature (37°C) PMID:18780730
- PHO89: null, homozygous diploid, systematic mutation set, elevated temperature (37°C) PMID:18780730
- PET130: null, homozygous diploid, systematic mutation set, elevated temperature (37°C) PMID:18780730
- SLX9: null, classical genetics, elevated temperature (37°C) PMID:19806183
- SEC39: conditional, large-scale survey, elevated temperature (32°C), no growth PMID:18439903
- ZPR1 (zinc finger-containing protein ZPR1): conditional, classical genetics, elevated temperature (37°C) PMID:12242280
- GEP3: null, homozygous diploid, systematic mutation set, elevated temperature (37°C) PMID:18780730
- TRM9: null, homozygous diploid, systematic mutation set, elevated temperature (37°C) PMID:18780730
- ZIM17: conditional, large-scale survey, elevated temperature (37°C), slow growth PMID:18439903
- CDC39: conditional, classical genetics, elevated temperature (37°C) PMID:7002718
- CWH41: null, homozygous diploid, systematic mutation set, elevated temperature (37°C) PMID:18780730
- ALG9: null, classical genetics, minimal medium | elevated temperature (37°C), null mutant is temperature sensitive at low but not high density; rescued by 5 mM CaCl2 PMID:15020461
- SET2: null, homozygous diploid, systematic mutation set, elevated temperature (37°C) PMID:18780730
- FIP1: conditional, large-scale survey, elevated temperature (34°C), no growth PMID:18439903
- SLY1: conditional, classical genetics, elevated temperature (37°C) PMID:15958490; conditional, classical genetics, elevated temperature (35°C) PMID:15958490
- AAD4: null, systematic mutation set, elevated temperature (39°C), weak heat-sensitivity; formation of smaller colonies than WT PMID:20398213
- REG1: null, homozygous diploid, systematic mutation set, elevated temperature (37°C) PMID:18780730
- TUB3: null, homozygous diploid, systematic mutation set, elevated temperature (37°C) PMID:18780730
- LSM7: null, classical genetics, elevated temperature (37°C) PMID:10428970; null, homozygous diploid, systematic mutation set, elevated temperature (37°C) PMID:18780730; null, classical genetics, elevated temperature (37°C) PMID:19806183
- TIM21: null, classical genetics, nonfermentable carbon source (glycerol) PMID:15797382
- KIN1: reduction of function, systematic mutation set, elevated temperature (42°C) PMID:34663920
- MRPS35 (mitochondrial 37S ribosomal protein mS45 MRPS35): null, homozygous diploid, systematic mutation set, elevated temperature (37°C) PMID:18780730
- LHP1: reduction of function, systematic mutation set, elevated temperature (42°C) PMID:34663920
- OCA2: null, homozygous diploid, systematic mutation set, elevated temperature (37°C) PMID:18780730
- MDM20: null, classical genetics, elevated temperature (37°C) PMID:12808144; null, homozygous diploid, systematic mutation set, elevated temperature (37°C) PMID:18780730; null, systematic mutation set, elevated temperature (39°C), strong heat-sensitivity; absence of growth PMID:20398213
- CWC2: conditional, large-scale survey, elevated temperature (34°C), no growth PMID:18439903
- BRR1: null, homozygous diploid, systematic mutation set, elevated temperature (37°C) PMID:18780730
- DOP1: conditional, classical genetics, elevated temperature (34°C) PMID:16301316
- RPO41: null, systematic mutation set, elevated temperature (39°C), weak heat-sensitivity; formation of smaller colonies than WT PMID:20398213
- CDC48: conditional, classical genetics, elevated temperature (33°C) PMID:20483956; conditional, classical genetics, elevated temperature (37°C) PMID:26365526
- MET30: conditional, classical genetics, elevated temperature (37°C) PMID:9716410
- FYV4: null, homozygous diploid, systematic mutation set, elevated temperature (37°C) PMID:18780730
- RPL19A (60S ribosomal protein eL19 RPL19A): null, homozygous diploid, systematic mutation set, elevated temperature (37°C) PMID:18780730
- ATG32: null, classical genetics, YPGE | elevated temperature (37°C) PMID:34096604
- YME2: conditional, classical genetics, elevated temperature (37°C), unable to grow at elevated temperature PMID:16850347
- RLI1: conditional, large-scale survey, elevated temperature (38°C), no growth PMID:18439903
- VPS9: null, homozygous diploid, systematic mutation set, elevated temperature (37°C) PMID:18780730
- SSS1: conditional, large-scale survey, elevated temperature (37°C), no growth PMID:18439903
- DUR12: null, homozygous diploid, systematic mutation set, elevated temperature (37°C) PMID:18780730
- ANP1: null, homozygous diploid, systematic mutation set, elevated temperature (37°C) PMID:18780730; null, systematic mutation set, elevated temperature (39°C), strong heat-sensitivity; absence of growth PMID:20398213
- IRA2: null, homozygous diploid, systematic mutation set, elevated temperature (37°C) PMID:18780730; null, systematic mutation set, elevated temperature (37°C) PMID:19638689
- RUD3: null, homozygous diploid, systematic mutation set, elevated temperature (37°C) PMID:18780730
- DSE2: overexpression, systematic mutation set, elevated temperature (39°C), exacerbates toxicity PMID:27693355
- RMP1: conditional, large-scale survey, elevated temperature (37°C), no growth PMID:18439903
- RIC1: null, homozygous diploid, systematic mutation set, elevated temperature (37°C) PMID:18780730; null, systematic mutation set, elevated temperature (39°C), strong heat-sensitivity; absence of growth PMID:20398213; null, classical genetics, elevated temperature (38°C), defective interaction with the Ypt6p substrate results in temperature sensitive growth at 38°C PMID:39632878
- YIL092W: null, systematic mutation set, elevated temperature (39°C), weak heat-sensitivity; formation of smaller colonies than WT PMID:20398213
- RVB2: conditional, classical genetics, elevated temperature (37°C) PMID:10787406; reduction of function, classical genetics, elevated temperature (37°C) PMID:11604509; null, heterozygous diploid, systematic mutation set, elevated temperature (37°C) PMID:18780730
- REA1: conditional, classical genetics, elevated temperature (37°C) PMID:15528184

Further genes annotated to more specific terms (1):
- HSP30 (Hsp30p)
